Set: epidermal growth factor receptor signaling pathway (GO:0007173)
Species: Caenorhabditis elegans
Database: WormEnrichr library GO Biological Process AutoRIF
Set type: genes linked to the term through PubMed papers that mention both

Genes (53):
- agef-1 (SEC7 domain-containing protein)
- arf-1 (ADP-ribosylation factor 1-like 2)
- axl-1 (Axin-like protein 1)
- bar-1 (Beta-catenin/armadillo-related protein 1)
- cdk-8 (Cyclin-dependent kinase 8)
- cdt-1 (CDT1 Geminin-binding domain-containing protein)
- cdt-2 (WD_REPEATS_REGION domain-containing protein)
- ceh-10 (Homeobox protein ceh-10)
- ceh-14 (LIM/homeobox protein ceh-14)
- ceh-17 (Homeobox protein ceh-17)
- cic-1 (Cyclin-C)
- cul-4 (Cullin-4)
- cyb-3 (G2/mitotic-specific cyclin-B3)
- cyd-1 (G1/S-specific cyclin-D)
- cye-1 (G1/S-specific cyclin-E)
- daf-16 (Forkhead box protein O)
- daf-2 (Insulin-like receptor subunit beta;Protein kinase domain-containing protein;receptor protein-tyrosine kinase)
- ddb-1 (DNA damage-binding protein 1)
- dig-1 (Mesocentin)
- dpy-22 (Mediator of RNA polymerase II transcription subunit 12)
- egl-1 (Programmed cell death activator egl-1)
- egl-17 (uncharacterized protein)
- eor-1 (C2H2-type domain-containing protein;Zinc finger protein)
- erm-1 (Moesin/ezrin/radixin homolog 1)
- hgrs-1 (Hepatocyte growth factor-regulated tyrosine kinase substrate)
- hpa-1 (Receptor L-domain domain-containing protein)
- hpa-2 (pseudo)
- itr-1 (Inositol 1,4,5-trisphosphate receptor itr-1)
- let-19 (Mediator of RNA polymerase II transcription subunit 13)
- let-23 (Receptor tyrosine-protein kinase let-23;receptor protein-tyrosine kinase)
- let-60 (Ras protein let-60)
- lig-4 (DNA ligase IV)
- lin-1 (ETS domain-containing protein)
- lin-10 (Protein lin-10)
- lin-12 (lin-12/Notch intracellular domain)
- lin-17 (Frizzled-4)
- lin-18 (Inactive tyrosine-protein kinase RYK)
- lin-2 (Protein lin-2)
- lin-3 (EGF-like domain-containing protein;Protein lin-3)
- lin-39 (Homeobox protein lin-39)
- lin-7 (Protein lin-7 homolog)
- mpk-1 (Mitogen-activated protein kinase mpk-1)
- nath-10 (RNA cytidine acetyltransferase)
- pro-2 (Nucleolar complex protein 2 homolog)
- sem-5 (Sex muscle abnormal protein 5)
- sli-1 (E3 ubiquitin-protein ligase CBL)
- smp-1 (Sema domain-containing protein;Semaphorin-1A)
- sos-1 (Son of sevenless homolog)
- sur-2 (Mediator of RNA polymerase II transcription subunit 23)
- swsn-4 (SWI/SNF chromatin remodeling complex core catalytic subunit swsn-4)
- tln-1 (FERM domain-containing protein;I/LWEQ domain-containing protein;Talin central domain-containing protein)
- unc-101 (AP-1 complex subunit mu-1-I;MHD domain-containing protein)
- vab-23 (C4H2-type domain-containing protein)
